Organism: Homo sapiens
Source: Harmonizome dataset GeneRIF Biological Term Annotations
Set type: biological term
Association: gene-biological term associations from literature-supported statements describing functions of genes
Measurement: association by literature curation

Genes (27):
ABL1, AKT1, ATM, BCR, BRCA1, CBX1, CBX3, CBX5, DDX42, DNA2, HNRNPA1, NBN, PCNA, RAD52, RBBP8, RECQL, RECQL5, RLN3, RPA1, SMARCAL1, SNCA, TNF, TWNK, VIM, VWF,
WRN, ZRANB3

Gene set: annealing
